Compound: RO-6870810
Species: Homo sapiens
Database: Probes & Drugs

Targets (4):
- BRD2 (bromodomain containing 2): inhibitor; drug target
- BRDT (bromodomain testis associated): inhibitor; drug target
- BRD4 (bromodomain containing 4): biochemical pActivity 7.91
- BRD3 (bromodomain containing 3): inhibitor; drug target
